# decreased circulating von Willebrand factor level

Organism: Mus musculus
Source: Mouse Genome Informatics, Mammalian Phenotype annotations of single-gene genotypes

reduced blood level of the large multimeric glycoprotein produced by vascular endothelial cells and megakaryocytes that chaperones blood coagulation cofactor factor VIII and tethers platelets to the injured blood vessel wall

Genes whose perturbation gives this phenotype (2):
- Mgat4b (mannoside acetylglucosaminyltransferase 4, isoenzyme B): Mgat4b<tm1.1Jxm>/Mgat4b<tm1.1Jxm> PMID:20015870
- Tspan18 (tetraspanin 18): Tspan18<tm1Lex>/Tspan18<tm1Lex> PMID:30573509

Identifier: MP:0031164
Synonyms: reduced circulating VWF level; reduced circulating vWF level
Parent terms: is a decreased circulating protein level; is a abnormal circulating von Willebrand factor level
